GO term: positive regulation of myoblast differentiation
Species: Rattus norvegicus
Database: Gene Ontology annotations
Description: Any process that activates or increases the frequency, rate or extent of myoblast differentiation. A myoblast is a mononucleate cell type that, by fusion with other myoblasts, gives rise to the myotubes that eventually develop into skeletal muscle fibers.
Identifier: GO:0045663
Synonyms: up regulation of myoblast differentiation; up-regulation of myoblast differentiation; upregulation of myoblast differentiation
Parent terms: is a positive regulation of cell differentiation; is a regulation of myoblast differentiation
Regulates: positively regulates myoblast differentiation
Aspect: biological process
Evidence codes: IBA biological aspect of ancestor; IDA direct assay; IEA electronic annotation; IMP mutant phenotype; ISO sequence orthology; ISS sequence or structural similarity

Genes annotated directly (15):
- Akirin1 (akirin 1): involved in, IEA; ISO
- Hif1an (hypoxia inducible factor 1 subunit alpha inhibitor): involved in, IEA; ISO
- Hmgb1 (high mobility group box 1): involved in, IMP PMID:15143181
- Ilk (integrin-linked kinase): involved in, IMP PMID:14550274
- Lrrc8a (leucine rich repeat containing 8 VRAC subunit A): involved in, ISS; IEA; ISO
- Mos (MOS proto-oncogene, serine/threonine kinase): involved in, IDA PMID:7838525
- Mustn1 (musculoskeletal, embryonic nuclear protein 1): involved in, ISS; IEA; ISO
- Myf5 (myogenic factor 5): involved in, IBA
- Myf6 (myogenic factor 6): involved in, IBA
- Myod1 (myogenic differentiation 1): involved in, IBA
- Myog (myogenin): involved in, ISS; IBA; ISO
- Neu2 (neuraminidase 2): involved in, IDA PMID:12860410
- Pik3r1 (phosphoinositide-3-kinase regulatory subunit 1): involved in, IMP PMID:9440811
- Plcb1 (phospholipase C beta 1): involved in, ISS; IEA; ISO
- Smyd1 (SET and MYND domain containing 1): involved in, IEA; ISO

Genes annotated directly: involved in, ISO (8):
- Nr2c2 (nuclear receptor subfamily 2, group C, member 2)
- Xkr8 (XK related 8)
- Ranbp3l (RAN binding protein 3-like)
- Sox4 (SRY-box transcription factor 4)
- Boc (BOC cell adhesion associated, oncogene regulated)
- Mir199a2 (microRNA 199a-2)
- Zfhx3 (zinc finger homeobox 3)
- Map3k5 (mitogen-activated protein kinase kinase kinase 5)

Genes annotated directly: involved in, ISS; ISO (5):
- Igfbp3 (insulin-like growth factor binding protein 3)
- Kat5 (lysine acetyltransferase 5)
- Mapk14 (mitogen activated protein kinase 14)
- Mef2c (myocyte enhancer factor 2C)
- Ripor2 (RHO family interacting cell polarization regulator 2)

Genes annotated directly: acts upstream of or within, ISO (5):
Btg1, Csrp3, Cxcl9, Flt3lg, Tnfsf14
